# ZNF470 (zinc finger protein 470)

Organism: Homo sapiens
Source: ChEA3 tissue library, all tissues
Content: genes co-expressed with the factor in samples of this tissue

Co-expressed genes (300):
OLA1P3, WTIP, MCF2L2, RP11-307A17.2, CCDC122, INTU, FAM228B, ACOT11, ZBTB8B, SPATA6L, AL023806.1, CFAP69, ZNF471, HTN1, ZC3H11D, LINC02898, TCF23, ASB3, ASPA, EFCAB3, RP5-1000K24.2, LHFPL5, CCDC125, TOGARAM2, PKD1L2,
ZNF793, ZNF670-ZNF695, AP4S1, ZNF445, PCDHA4, ZNF665, TTC7B, TMEM212, AC156455.2, RPAP2, CDKL5, TMEM213, ZBTB8A, SAG, FAM221A, CYB5R5, AP002962.1, WDPCP, ADAMTSL3, CEP89, PPP5D1P, CLN5, KCNV1, CCDC169, CCDC30,
FRK, CRX, C2orf92, TMC2, INO80C, RP11-455G16.1, TIGD1, CA5A, ZNF713, NOPCHAP1, RP11-153M7.3, CTC-281F24.3, SHISA9, TSLIG3C, CTD-2554C21.2, TCAF2, PGM5P2, SLC35E3, ZNF347, RP11-484L7.2, HCAR1, ABCA9, REXO1L1P, HELB, C2orf81,
TCEANC2, C4orf36, SPINK9, RP11-10O17.1, ZNF382, PDE6A, TPH2, ARHGAP28, ZNF37BP, HINFP, OPRD1, XPNPEP3, CFAP97D1, YWHAQP5, MTRFR, ZNF519, FGF13, CYP27C1, ZNF70, AP006285.1, AP006285.2, ZNF26, ALG11, SLC9A4, TMEM182,
AC016712.1, MIPOL1, KIAA1328, CATSPERG, KCNMB1, AC008072.1, ODF2L, RPS6KA5, FOXL2NB, GNRHR2, C12orf76, USHBP1, FAM241A, BCAS4, KCNE4, FBXO15, RP1-76C18.1, KIR3DX1, AKR1B15, CFAP74, RP11-286N22.8, ZNF891, TEX9, SRD5A1, NXNL2,
TCTN1, RP1L1, C12orf60, SLC14A2, EYS, ZDHHC15, OR7D2, GALR1, ZNF716, ATP10B, TMEM192, HNRNPA1P54, RNFT2, IGFL4, RILPL1, ZNF8, GSTO2, POU5F2, CSPG4P12, RP11-586D19.1, PTPN20, STK33, ATXN3, KLHL33, PAAF1,
RPP14, KCNG4, ZNF527, ZBTB25, CRYBB2P1, MGAT4C, EPB41L4A, CCNB3P1, TRIM73, ORC4, EFCAB11, RASEF, RP11-551L14.4, MPV17L, MYLK3, RP11-74M13.4, SLFN12L, WHAMMP3, ERVW-1, PLEKHD1, SBF2, LRRC57, FSIP2, SULT1B1, GLB1L3,
OPHN1, STRC, MTND4P30, GLIPR1L2, XRCC2, PXYLP1, GTF2IRD2, EFCAB12, MYCBPAP, CYSLTR1, PLA2G4C, MORN3, ZNF506, NCMAP, POTEC, FAM227A, ACBD7, OPA3, DYNAP, GPR137C, TMEM266, RP11-536C10.3, FBXL20, SUZ12P1, ZNF19,
EPPIN, RP11-111M22.2, ZNF556, KLRD1, ZSCAN30, RP11-169L17.3, ZNF154, AGO3, GPR155, KIAA2012, L2HGDH, PCDHB1, GTF2IP7, RP11-44F14.1, NEDD4, HYKK, ATP9B, LINC02210, TMEM106B, ZNF774, SRGAP3, CATSPERB, ZNF273, SEC14L6, ADGRD2,
ZNF568, ZNF843, P2RX5-TAX1BP3, NPFFR1, C15orf40, CNR2, ZNF37A, PRDM7, ZNF431, ZNF829, RP11-646I6.3, SBSPON, FBXL2, UGGT2, RP11-566K19.12, MBD5, UBXN2A, GEMIN6, TEX35, HERC2P5, CCDC90B, GABPB2, ASTN2, KCNJ5, ZNF280D,
CMB9-22P13.1, RPS6KL1, SPTLC3, IZUMO2, RP11-47I22.4, ZKSCAN3, KPNA5, RP11-515E23.1, ZNF233, RP11-568K15.1, FTO, HERC2P8, ZNF667, PDCD6IPP2, AGBL4, ZNF674, SLC27A5, CTD-2206N4.4, PACRGL, IFT22, HLA-L, HTRA4, TTC34, DAND5, ZNF442,
ZNF529, RAD51D, GRAMD4P3, TMEM236, TSPAN10, PDE4C, ZNF785, MANSC1, ZNF99, F2RL3, RP11-15G8.1, HSD17B2, CHST12, PTGR2, OLA1P2, CRPPA, C9orf85, AC073065.3, GSG1, C5AR2, DISP2, SERF1A, NFX1, ANKLE1, CABP4
